Organism: Homo sapiens
Source: Enrichr library GO Biological Process 2026
Set type: genes annotated to a Gene Ontology biological process
Resource: http://www.geneontology.org/

Genes (22):
PRKAR2A SELENOS RHBDF2 PLCG1 HCK PLK2 PRKAR2B FGR YES1 SYK TREM2 HLA-DRB1 FCGR2B MAPK14 GNAS FURIN SRC PRKAR1B MKRN2 PRKAR1A FYN LYN

Gene list: Negative Regulation of Inflammatory Response to Antigenic Stimulus (GO:0002862)
